Disease: benign familial hematuria
Species: Rattus norvegicus
Database: Rat Genome Database disease ontology annotations
Description: A urinary system disease characterized by the presence of blood in the urine, thinning of the glomerular basement membrane and normal renal function that has material basis in heterozygous mutation in the COL4A3 gene or the COL4A4 gene on chromosome 2q36.3.
Identifier: DOID:0111365
Synonyms: BFH; familial hematuria; MICROSCOPIC HEMATURIA; Thin-Basement-Membrane Nephropathy; thin membrane nephropathy; TMN
Parent terms: is a autosomal dominant disease; is a Hematuria
Child terms with annotated genes: Benign Familial Hematuria 2 (1); Benign Familial Hematuria 1 (2)
Evidence codes: ISO sequence orthology

Genes annotated directly (13):
- Col4a3 (collagen type IV alpha 3 chain): ISO from ClinVar PMID:11134255; ISO PMID:19357112; ISO from ClinVar PMID:24033266
- Myo1e (myosin IE): ISO from ClinVar PMID:21756023
- Nek8 (NIMA-related kinase 8): ISO from ClinVar PMID:25741868
- Plce1 (phospholipase C, epsilon 1): ISO from ClinVar PMID:25741868
- Col4a4 (collagen type IV alpha 4 chain): ISO from CTD; ISO from ClinVar PMID:11375996; ISO PMID:19357112
- Nphs2 (NPHS2 stomatin family member, podocin): ISO from ClinVar PMID:10742096
- Col4a1 (collagen type IV alpha 1 chain): ISO from ClinVar PMID:19344236
- Notch2 (notch receptor 2): ISO from ClinVar
- Cubn (cubilin): ISO from ClinVar PMID:15024727
- Clcn5 (Cl-/H+ antiporter 5): ISO from ClinVar PMID:22876375
- Prps1 (phosphoribosyl pyrophosphate synthetase 1): ISO from ClinVar
- Col4a5 (collagen type IV alpha 5 chain): ISO from ClinVar PMID:12028435
- Slc34a1 (solute carrier family 34 member 1): ISO from ClinVar PMID:25741868
